Organism: Homo sapiens
Source: Enrichr library PFOCR Pathways 2023
Set type: genes read from a pathway figure of a published paper
Resource: https://pfocr.wikipathways.org/

Genes (12):
ALK CDK2 CDK4 CDK6 CDKN2A MDM2 MET MTOR NTRK1 PTEN RET ROS1

Gene set: PMC4817351 F8
Study: PMC4817351
